Gene set: Norovirus Hu/GII.4/GZ2010-L26/Guangzhou/CHN/2010 full_polyprotein 1..1699
Species: Homo sapiens
Database: Enrichr library Virus-Host PPI P-HIPSTer 2020
Set type: human proteins that interact, or are predicted to interact, with a virus or viral protein
Resource: http://phipster.org/

Genes (52):
- ABL1 (ABL proto-oncogene 1, non-receptor tyrosine kinase)
- APP (amyloid beta precursor protein)
- ATM (ATM serine/threonine kinase)
- BAG3 (BAG cochaperone 3)
- BRCA1 (BRCA1 DNA repair associated)
- CALR (calreticulin)
- CBX5 (chromobox 5)
- CD8A (CD8 subunit alpha)
- CDK2 (cyclin dependent kinase 2)
- CSNK2A1 (casein kinase 2 alpha 1)
- CTNNB1 (catenin beta 1)
- CUL1 (cullin 1)
- CUL3 (cullin 3)
- DIAPH1 (diaphanous related formin 1)
- ENAH (ENAH actin regulator)
- EP300 (EP300 lysine acetyltransferase)
- ESR1 (estrogen receptor 1)
- EVL (Enah/Vasp-like)
- EZR (ezrin)
- FASLG (Fas ligand)
- FN1 (fibronectin 1)
- GRB2 (growth factor receptor bound protein 2)
- GSK3B (glycogen synthase kinase 3 beta)
- HSP90AA1 (heat shock protein 90 alpha family class A member 1)
- HSP90AB1 (heat shock protein 90 alpha family class B member 1)
- HSPA5 (heat shock protein family A (Hsp70) member 5)
- LILRB1 (leukocyte immunoglobulin like receptor B1)
- MSN (moesin)
- NPM1 (nucleophosmin 1)
- PAICS (phosphoribosylaminoimidazole carboxylase and phosphoribosylaminoimidazolesuccinocarboxamide synthase)
- PLEC (plectin)
- SFN (stratifin)
- SQSTM1 (sequestosome 1)
- SRC (SRC proto-oncogene, non-receptor tyrosine kinase)
- SRPK2 (SRSF protein kinase 2)
- STAT1 (signal transducer and activator of transcription 1)
- STAT3 (signal transducer and activator of transcription 3)
- SUMO2 (small ubiquitin like modifier 2)
- TAP2 (transporter 2, ATP binding cassette subfamily B member)
- TERF1 (telomeric repeat binding factor 1)
- TERF2 (telomeric repeat binding factor 2)
- TP53 (tumor protein p53)
- TRAF2 (TNF receptor associated factor 2)
- TRIB3 (tribbles pseudokinase 3)
- VCAM1 (vascular cell adhesion molecule 1)
- VCP (valosin containing protein)
- YWHAB (tyrosine 3-monooxygenase/tryptophan 5-monooxygenase activation protein beta)
- YWHAE (tyrosine 3-monooxygenase/tryptophan 5-monooxygenase activation protein epsilon)
- YWHAG (tyrosine 3-monooxygenase/tryptophan 5-monooxygenase activation protein gamma)
- YWHAH (tyrosine 3-monooxygenase/tryptophan 5-monooxygenase activation protein eta)
- YWHAQ (tyrosine 3-monooxygenase/tryptophan 5-monooxygenase activation protein theta)
- YWHAZ (tyrosine 3-monooxygenase/tryptophan 5-monooxygenase activation protein zeta)
